Organism: Homo sapiens
Source: Harmonizome dataset Achilles Cell Line Gene Essentiality Profiles
Set type: cell line
Association: gene-cell line associations by sensitivity of cell line to gene knockdown
Measurement: relative cell proliferation

Increased fitness (228):
HSD17B14, HPCAL1, GABRB2, WNT7B, SMAD5, ANXA8, NDUFC2-KCTD14, RHPN2, TATDN2, ZNF430, PDE7A, GCLM, SHBG, ADAM9, MNX1, RAB11FIP4, P2RX7, GRM6, PPARD, DMBX1, RND3, ING2, EPC1, CACNA2D3, CHDH,
RBBP4, IFNAR1, PDE6A, PHAX, TNFRSF19, HAL, CASP6, RRM1, RERG, RHD, ZNF160, SLC35E1, RBPJ, EMP2, IREB2, RNF20, ADARB2, ILF2, MUSK, TECTA, NAV3, MED4, HLA-DRB4, IRF1, HLA-DRB6,
SLC19A3, GSK3B, GABBR2, NDUFAF1, SLC13A1, DR1, AK8, KIF1C, PCDH11X, KIR3DS1, PSMD13, RBM5, AIFM1, WBP11, B4GALT2, FGF8, PLEKHA5, NPC1, MICA, DAG1, RNF168, SP4, PHKA1, CFLAR, KIR2DS1,
FXN, UBXN6, HELLS, MCTS1, CIB3, CDH6, PDE6B, PPP1CA, ZNF813, DGKG, ATP5MF-PTCD1, SERTAD3, RHPN1, CRCP, GAMT, PAN2, CELF2, SCN2A, MCTP2, IRF4, EHHADH, GRIA2, CHRNA1, CYP8B1, UBAP2,
SMC1A, PRKX, LTB, NLRP12, MUL1, KRT17, ZBTB45, IL3RA, ATPAF2, TRIM63, OR13A1, RNASE8, ESCO1, GAL3ST4, MPPE1, NF1, LIMS1, H3C8, EIF3E, RP1, ADGRE2, NOG, AEBP1, PKD2L1, CCL7,
ST7, SLC16A12, RNF113A, PDE7B, JMJD6, SHC1, SLC14A2, KCNJ2, KDM2A, NINJ2, EIF2AK3, PSMA2, ZNF600, BRAF, CYP2A13, PECAM1, BCL9L, ZNF417, GDPD5, TLX1, RHOT2, MRPS28, YWHAE, SLC2A3, CHRNA3,
HHEX, SLC12A6, EFEMP2, SLAMF7, H1-10, ATXN10, CENPN, AP2S1, USP2, IL17A, GJC1, ERVW-1, ZNF513, PVR, PIN1P1, PDE6C, SLC30A8, MELTF, ZNF555, GPS1, KCNT2, EXOSC2, IVNS1ABP, ULK2, TUBG1,
CSF3, PTGS2, ZBTB24, B3GNT5, MCM5, SAMD4B, CSNK1G3, ZFP36L2, HMMR, ABCA7, TRIP13, GALNT3, ETV7, QSOX1, LIG3, USPL1, IDS, RAB20, SPTLC2, POFUT4, PLXNA4, FXYD1, IFNA16, LPAR4, HSDL2,
POLDIP3, CSAD, RASAL1, PRDX3, GRHL2, RGS9, SMG1, H3C11, DHX58, ACTR3, ZNF254, NACA2, PGM5, DLG4, B3GAT2, PPM1M, PSMD11, MIF, NTRK1, THRAP3, DCHS2, LYZL1, FUT6, KDM3B, HSPE1-MOB4,
TULP4, BAG6, CIB2

Decreased fitness (192):
SDR16C5, H2BC13, SHOX2, WSB2, PRSS36, FTH1P3, GYS1, MAP6, IL2RB, H2BC5, KRT28, PLA2G2A, RGN, FAM131B, SULT1C4, FCRL5, HOXD13, ALG8, CIITA, EIF2AK1, CHD6, DEGS1, ACSL4, CLK2, GTF3A,
TNFSF11, ZNF805, CAPN12, SLC30A7, AWAT2, ADAM28, FBXL19, NUDT13, IFNA17, TWF1, SACS, GPR143, GRB10, RHOA, IMMP2L, CDK4, DNAJC6, S100A10, ACOT12, GSDME, UBB, GEN1, H2AC13, QKI, HNRNPH1,
MINK1, CEACAM1, MOB3A, NRGN, SIM2, SMAD4, CLASRP, ATP1A4, ALDH9A1, NR1H2, SLC2A9, HNRNPA3P1, NMBR, FBXL5, GPR135, AKR1A1, H1-2, SLU7, CPT1B, FCGR2A, FRMPD2, THRA, MIB1, CLASP2, LAMP1,
MET, TRPC4, PTPA, STAT5B, SKIL, RNF17, PER2, STRN4, WNT1, NR1H3, MARK3, PREX1, CD46, USP14, CCL24, RAB7A, TCF19, MELK, TNS3, TNFRSF17, DNAJC16, AK2, COX6B1, MAP3K21, NIT1,
CCNG1, SLC12A3, PIAS4, ADAM22, ATIC, ATP1A3, FAT2, MAP3K15, UBE2D2, CSNK1E, FBP2, F9, ZCCHC9, KLRA1P, FHIT, COMT, ALDH8A1, TNS1, AKAP10, NCR1, PCK1, USP13, ZNF692, BCL7A, CYLD,
PPP1R16A, ESRRA, HLA-DMB, FRK, LZIC, LTBP4, HNRNPA3, WARS1, IDH3B, PIP4K2C, SREBF1, SOX4, ZNF200, PPME1, SGIP1, CNDP2, SDHC, ZNF195, SLC2A11, OR2AK2, ARHGAP15, ASAH2, ADH1A, TOPORS, MYO3A,
WFDC5, LOXL4, PDPK1, ZNF611, KISS1, TMED10, FAF1, LSAMP, NEIL2, REG1B, HARS2, SENP5, PSKH1, RBP5, MMP14, AKR7A2, CDK19, MXRA5, DLX6, KRT73, NQO1, ZNF234, PIK3CB, RIPK1, AGFG1,
DDHD2, CAPN11, ARSA, KDM4C, FFAR2, OR8G5, PRDM11, SNAPC2, TUBB, G3BP1, EPHB1, HSDL1, CTAGE1, POC1B-GALNT4, LOC390705, SKI, RIOK1

Gene list: EWS502
cell line derived from bone (Cancer Cell Line Encyclopedia)
